GO term: methylenetetrahydrofolate reductase [NAD(P)H] activity
Species: Gallus gallus
Database: Gene Ontology annotations
Description: Catalysis of the reaction: (6S)-5-methyl-5,6,7,8-tetrahydrofolate + NAD(P)+ = (6R)-5,10-methylene-5,6,7,8-tetrahydrofolate + NAD(P)H + H+.
Identifier: GO:0004489
Synonyms: 5,10-methylenetetrahydrofolate reductase (FADH) activity; 5,10-methylenetetrahydrofolate reductase (FADH2) activity
Parent terms: is a oxidoreductase activity, acting on the CH-NH group of donors, NAD or NADP as acceptor
Child terms with annotated genes: methylenetetrahydrofolate reductase (NADPH) activity (1)
Aspect: molecular function
Evidence codes: IEA electronic annotation

Genes annotated directly (1):
- MTHFR (methylenetetrahydrofolate reductase): enables, IEA
